# Negative Regulation of Immune Response (GO:0050777)

Organism: Homo sapiens
Source: Enrichr library GO Biological Process 2026
Set type: genes annotated to a Gene Ontology biological process
Resource: http://www.geneontology.org/

Genes (74):
- ACOD1 (aconitate decarboxylase 1)
- ALOX15 (arachidonate 15-lipoxygenase)
- AMBP (alpha-1-microglobulin/bikunin precursor)
- AURKB (aurora kinase B)
- BANF1 (barrier to autointegration nuclear assembly factor 1)
- C9orf72 (C9orf72-SMCR8 complex subunit)
- CACTIN (cactin, spliceosome C complex subunit)
- CCR2 (C-C motif chemokine receptor 2)
- CD300A (CD300a molecule)
- CEP63 (centrosomal protein 63)
- CLEC12A (C-type lectin domain family 12 member A)
- COL3A1 (collagen type III alpha 1 chain)
- CR1 (complement C3b/C4b receptor 1 (Knops blood group))
- DDX39A (DExD-box helicase 39A)
- DHX58 (DExH-box helicase 58)
- DTX4 (deltex E3 ubiquitin ligase 4)
- ENPP3 (ectonucleotide pyrophosphatase/phosphodiesterase 3)
- FCGR2B (Fc gamma receptor IIb)
- FER (FER tyrosine kinase)
- FGR (FGR proto-oncogene, Src family tyrosine kinase)
- FOXP3 (forkhead box P3)
- FURIN (furin, paired basic amino acid cleaving enzyme)
- FYN (FYN proto-oncogene, Src family tyrosine kinase)
- GNAS (GNAS complex locus)
- HAVCR2 (hepatitis A virus cellular receptor 2)
- HCK (HCK proto-oncogene, Src family tyrosine kinase)
- HLA-DRB1 (major histocompatibility complex, class II, DR beta 1)
- HLA-G (major histocompatibility complex, class I, G)
- IFI16 (interferon gamma inducible protein 16)
- IFNL1 (interferon lambda 1)
- IL27RA (interleukin 27 receptor subunit alpha)
- IRAK3 (interleukin 1 receptor associated kinase 3)
- LGALS3 (galectin 3)
- LILRB1 (leukocyte immunoglobulin like receptor B1)
- LYAR (Ly1 antibody reactive)
- LYN (LYN proto-oncogene, Src family tyrosine kinase)
- MAPK14 (mitogen-activated protein kinase 14)
- MC5R (melanocortin 5 receptor)
- MKRN2 (makorin ring finger protein 2)
- MUL1 (mitochondrial E3 ubiquitin protein ligase 1)
- NLRC3 (NLR family CARD domain containing 3)
- NLRP4 (NLR family pyrin domain containing 4)
- NMI (N-myc and STAT interactor)
- PARP1 (poly(ADP-ribose) polymerase 1)
- PDCD1 (programmed cell death 1)
- PIM1 (Pim-1 proto-oncogene, serine/threonine kinase)
- PLCG1 (phospholipase C gamma 1)
- PLK2 (polo like kinase 2)
- POMC (proopiomelanocortin)
- PRKAR1A (protein kinase cAMP-dependent type I regulatory subunit alpha)
- PRKAR1B (protein kinase cAMP-dependent type I regulatory subunit beta)
- PRKAR2A (protein kinase cAMP-dependent type II regulatory subunit alpha)
- PRKAR2B (protein kinase cAMP-dependent type II regulatory subunit beta)
- PTPN6 (protein tyrosine phosphatase non-receptor type 6)
- RC3H1 (ring finger and CCCH-type domains 1)
- RHBDF2 (rhomboid 5 homolog 2)
- SAMSN1 (SAM domain, SH3 domain and nuclear localization signals 1)
- SFN (stratifin)
- SMCR8 (SMCR8-C9orf72 complex subunit)
- SPI1 (Spi-1 proto-oncogene)
- SPINK5 (serine peptidase inhibitor Kazal type 5)
- SRC (SRC proto-oncogene, non-receptor tyrosine kinase)
- SYK (spleen associated tyrosine kinase)
- TNFAIP3 (TNF alpha induced protein 3)
- TRAFD1 (TRAF-type zinc finger domain containing 1)
- TREM2 (triggering receptor expressed on myeloid cells 2)
- TREX1 (three prime repair exonuclease 1)
- TRIM21 (tripartite motif containing 21)
- TYRO3 (TYRO3 protein tyrosine kinase)
- USP38 (ubiquitin specific peptidase 38)
- WDR41 (WD repeat domain 41)
- YES1 (YES proto-oncogene 1, Src family tyrosine kinase)
- YWHAZ (tyrosine 3-monooxygenase/tryptophan 5-monooxygenase activation protein zeta)
- ZDHHC18 (zDHHC palmitoyltransferase 18)
